Organism: Homo sapiens
Source: Harmonizome dataset GeneRIF Biological Term Annotations
Set type: biological term
Association: gene-biological term associations from literature-supported statements describing functions of genes
Measurement: association by literature curation

Genes (30):
- BHLHE40 (basic helix-loop-helix family member e40)
- F3 (coagulation factor III, tissue factor)
- CFLAR (CASP8 and FADD like apoptosis regulator)
- UBA7 (ubiquitin like modifier activating enzyme 7)
- SUMO1 (small ubiquitin like modifier 1)
- PRAM1 (PML-RARA regulated adaptor molecule 1)
- ELANE (elastase, neutrophil expressed)
- SQSTM1 (sequestosome 1)
- ARIH2 (ariadne RBR E3 ubiquitin protein ligase 2)
- FLT3 (fms related receptor tyrosine kinase 3)
- MNAT1 (MNAT1 component of CDK activating kinase)
- RUNX1 (RUNX family transcription factor 1)
- CCNH (cyclin H)
- RARA (retinoic acid receptor alpha)
- NCOR2 (nuclear receptor corepressor 2)
- CEBPA (CCAAT enhancer binding protein alpha)
- SPI1 (Spi-1 proto-oncogene)
- FAS (Fas cell surface death receptor)
- MBD1 (methyl-CpG binding domain protein 1)
- SIAH1 (siah E3 ubiquitin protein ligase 1)
- HIF1A (hypoxia inducible factor 1 subunit alpha)
- NCOR1 (nuclear receptor corepressor 1)
- HIPK2 (homeodomain interacting protein kinase 2)
- DAPK2 (death associated protein kinase 2)
- SIAH2 (siah E3 ubiquitin protein ligase 2)
- AKT1 (AKT serine/threonine kinase 1)
- PML (PML nuclear body scaffold)
- MTOR (mechanistic target of rapamycin kinase)
- TP73 (tumor protein p73)
- HDAC3 (histone deacetylase 3)

Set: pmlraralpha
